Organism: Homo sapiens
Source: miEAA, TransmiR Transcription factors precursor

microRNAs (2):
hsa-mir-143, hsa-mir-145

microRNA set: SRC
